cephalic furrow
Drosophila melanogaster, FlyBase phenotype annotations (phenotypic class, or the anatomical structure affected)

Furrow of the embryo that roughly separates the procephalon from the gnathal, thoracic and abdominal regions (Campos-Ortega and Hartenstein, 1985). It appears during stage 6, extending from the dorsal midline as an almost vertical slit, then progressively reclines posteriorly (Campos-Ortega and Hartenstein, 1985). It vanishes during stage 11, as its cells contribute to the gnathocephalon (Campos-Ortega and Hartenstein, 1985).

Identifier: FBbt:00000097
Parent terms: is a epithelial furrow; part of embryo

Genes whose perturbation gives this phenotype (23):
- bcd (bicoid): bcd<+t8> PMID:9118810; bcd<unspecified>
- exu (exuperantia): exu<4> (maternal effect) PMID:2492966; exu<3> (maternal effect) PMID:2492966; exu<2> (maternal effect) PMID:2492966; 1 more
- cact (cactus): cact<13> (maternal effect) PMID:2492966
- eve (even skipped): eve<3> PMID:10477305; eve<3> PMID:9367430; eve<3> (absent, embryonic stage 6) PMID:32169160; 1 more
- prd (paired): prd<unspecified>; prd<unspecified> PMID:11748148
- scw (screw): scw<unspecified>
- tld (tolloid): tld<unspecified>
- stau (staufen): stau<unspecified> (maternal effect) PMID:2492966
- fs(1)M3 (female sterile (1) M3): fs(1)M3<1901> PMID:2516795
- lilli (lilliputian): lilli<XS575> (germline clone) PMID:11171404
- fs(2)mel3 (female sterile (2) maternal effect lethal 3): fs(2)mel3<3> (maternal effect)
- tor (torso): tor<6> (maternal effect) PMID:2492966; tor<11D> (maternal effect, heat sensitive) PMID:2492966; tor<1> PMID:2516795; 8 more
- xit (xiantuan): xit<1> (germline clone) PMID:24681004
- fsd (fates-shifted): fsd<KG02393> PMID:21170036
- fs(1)MY18 (female sterile (1) MY18): fs(1)MY18<1>
- dpp (decapentaplegic): dpp<61> PMID:7997266
- tsl (torso-like): tsl<1> PMID:2516795
- NAT1 (NAT1): NAT1<GS2099> PMID:17716306
- btd (buttonhead): btd<unspecified> PMID:11748148; btd<XA> (absent, embryonic stage 6) PMID:32169160; btd<XA> PMID:9367430; 1 more
- ea (easter): ea<D3> (maternal effect) PMID:12421704; ea<D6> (maternal effect) PMID:12421704; ea<D10> (maternal effect) PMID:12421704
- run (runt): run<3> (absent, embryonic stage 6) PMID:32169160
- trk (trunk): trk<4> (maternal effect) PMID:2492966; trk<5> (maternal effect) PMID:2492966; trk<1> (maternal effect) PMID:2492966; 5 more
- sax (saxophone): sax<2> PMID:8134837; sax<1> PMID:8134837
